regulation of epithelial cell migration
Sus scrofa, Gene Ontology annotations

Any process that modulates the frequency, rate or extent of epithelial cell migration.

Identifier: GO:0010632
Parent terms: is a regulation of cell migration; is a regulation of multicellular organismal process
Regulates: regulates epithelial cell migration
Child terms with annotated genes: negative regulation of epithelial cell migration (10); positive regulation of epithelial cell migration (28); regulation of keratinocyte migration (9)
Aspect: biological process
Evidence codes: IEA electronic annotation

Genes annotated directly (2):
- SRC (SRC proto-oncogene, non-receptor tyrosine kinase): involved in, IEA
- SASH1 (SAM and SH3 domain containing 1): involved in, IEA

Further genes annotated to more specific terms (37):
ADAM9, ADIPOR1, ARF6, CAPN7, CTSH, DAB2IP, DOCK5, DUSP10, EPB41L4B, EVL, FGF10, FGF7, HBEGF, HDAC6, HIF1A, IFNG, IL4, INSL3, MAPRE2, MCC, MMP9, MTOR, PLCG1, PLCG2, PPM1F,
PRKCE, PTPN23, PTPRG, PTPRR, RAB11A, RAB25, RTN4, SOX9, TACSTD2, TGFB2, VIL1, VIM
